Organism: Danio rerio
Source: Gene Ontology annotations
Aspect: cellular component
Evidence codes: IBA biological aspect of ancestor; IDA direct assay; IEA electronic annotation

Genes annotated directly (4):
- lmod2a (leiomodin 2 (cardiac) a): colocalizes with, IBA | located in, IEA
- smyd1a (SET and MYND domain containing 1a): located in, IDA PMID:29331378
- lmod2b (leiomodin 2 (cardiac) b): colocalizes with, IBA | located in, IEA
- lmod3 (leiomodin 3 (fetal)): is active in, IBA | located in, IEA

Genes annotated directly: is active in, IBA (8):
klhl41a, klhl41b, mybpc2a, mybpc2b, mybpha, myom1a, myom1b, myom2a

Genes annotated directly: located in, IEA (5):
- sptbn1 (spectrin, beta, non-erythrocytic 1)
- lrrc39 (leucine rich repeat containing 39)
- ttn.1 (titin, tandem duplicate 1)
- lmod1a (leiomodin 1a (smooth muscle))
- sptbn4b (spectrin, beta, non-erythrocytic 4b)

GO term: M band
The midline of aligned thick filaments in a sarcomere; location of specific proteins that link thick filaments. Depending on muscle type the M band consists of different numbers of M lines.
Identifier: GO:0031430
Synonyms: M disc; mesophragma
Parent terms: is a cellular anatomical structure; part of A band
